Organism: Homo sapiens
Source: Enrichr library Metabolomics Workbench Metabolites 2022
Set type: enzymes and proteins linked to a metabolite
Resource: https://www.metabolomicsworkbench.org/

Genes (10):
- HIBADH (3-hydroxyisobutyrate dehydrogenase)
- ALDH9A1 (aldehyde dehydrogenase 9 family member A1)
- ALDH1B1 (aldehyde dehydrogenase 1 family member B1)
- ALDH3A2 (aldehyde dehydrogenase 3 family member A2)
- EHHADH (enoyl-CoA hydratase and 3-hydroxyacyl CoA dehydrogenase)
- ALDH6A1 (aldehyde dehydrogenase 6 family member A1)
- ALDH2 (aldehyde dehydrogenase 2 family member)
- AOX1 (aldehyde oxidase 1)
- ALDH7A1 (aldehyde dehydrogenase 7 family member A1)
- HADH (hydroxyacyl-CoA dehydrogenase)

Set: (S)-Methylmalonate Semialdehyde
